GO term: regulation of chaperone-mediated autophagy
Species: Canis lupus familiaris
Database: Gene Ontology annotations
Description: Any process that modulates the frequency, rate or extent of chaperone-mediated autophagy.
Identifier: GO:1904714
Parent terms: is a regulation of autophagy; is a regulation of protein catabolic process
Regulates: regulates chaperone-mediated autophagy
Child terms with annotated genes: negative regulation of chaperone-mediated autophagy (3); positive regulation of chaperone-mediated autophagy (1)
Aspect: biological process
Evidence codes: IBA biological aspect of ancestor; IEA electronic annotation

Genes annotated directly (1):
- GFAP (glial fibrillary acidic protein): involved in, IBA; IEA

Further genes annotated to more specific terms (4):
CTSA PLK3 SNCA SNRNP70
